Transcription factor: HES7 (hes family bHLH transcription factor 7)
Species: Homo sapiens
Database: ChEA3 tissue library, lung
Content: genes co-expressed with the factor in samples of this tissue

Co-expressed genes (300):
SCAND3, TAF1D, TMEM107, CDC5L, CTC1, DPP9, NDUFS7, ZNF638, SHF, ZNF75A, DBP, CSKMT, BLTP3A, SIAE, H4C1, ZNF781, H4C11, ARGFXP1, H4C2, RABGGTB, WDR31, MARCKSL1P2, FKRP, H2AC12, FCGR2A,
PTCH2, TTI2, H4C9, ZFR2, H2BC3, S1PR3, ARGFX, GTF2IRD2, U91328.2, H3P4, AC098614.2, EIF4A2, H3C12, ZNF277, PCDHGB8P, RTCA, OR51E2, ZNF3, OSBPL10, AZU1, GNPTAB, FSD2, TSPAN10, GNL3, MAPK9,
C5orf63, TMC5, H3C13, SNHG32, E2F3P2, XYLT2, AMT, ATP5PD, ELOA3BP, H2AC7, H4C13, TCF7L1, ISCA1, ADCY9, LGR6, NPHP1, TUBD1, PLCD4, YEATS2, HLCS, NPM1P14, TEX101, DACT3, ST8SIA1, H3C15,
H3C14, TRO, TMEM120B, VPS50, MICA, ANKRD30B, KCNMB4, H2AC8, C19orf48P, CCL16, KIAA0586, H2AC4, SEC22A, DDX25, H2BC10, PLEKHJ1, RP11-701H24.9, PGPEP1, MAPK12, RP11-345J4.3, AC002314.4, DAGLB, KY, RPL21, CCAR1,
NPAP1P3, H2BC11, H4C6, MIGA1, CTD-2369P2.10, ZNF90P3, HINT3, NOP56, DDX19A, POMZP3, RANBP1, UAP1L1, H2AC15, EPHA3, ACSF2, ZNF835, BRIX1, SETP5, PRMT7, AC111200.2, MAGED4, ZNF500, DAND5, SPAG7, H3C3,
H4C14, KLHL2, ZNF623, NGRN, RBMX, VENTX, MROH8, H2BP2, OAZ3, AKIP1, ZSCAN5A, NUGGC, LASP1NB, SERAC1, RPL23A, GPR137C, ADGRD2, H4C5, SATB2, VTI1A, INTS10, OPRK1, H4C15, TEDDM1, CCDC24,
UBAP2, SKP2, H2BC17, SUMO2P17, DEF8, ANKRD13D, CHAF1B, NEK4, AP000721.4, H2BC27P, H4C16, BOLA2P2, RP11-229P13.2, DNAL1, RP11-51L5.7, SPIB, GPR4, ICA1L, NDRG3, H4C4, CABYRP1, NDUFB1, SLC28A2, ANKRD62, ATG16L2,
H2AC16, PNRC2P1, GTF3C5, KIN, TOR3A, H3C11, CELF4, GCM1, GRAMD4P5, FAM76A, ZSWIM1, TMEM130, RP11-570L14.1, AC004980.7, RP11-293F5.8, BRAT1, CELF5, RP1-62D2.4, H4C8, MRPS17P1, ZNF66, ZGLP1, LNX2, ZNF284, CTD-2192J16.24,
RP1-317E23.6, EFCAB12, SLC24A4, IL1RAPL1, PHB2, H2BC2P, BAG4, KB-67B5.12, SLC1A6, RPL32, LILRA5, RPS3AP46, DKC1, H3C1, AC004386.4, RP11-195F19.5, H2BC5, RP11-358N4.3, H3C7, RP5-947P14.2, MATCAP2, RP1-232L22__B.1, RPL7L1, H2AC21, C3orf70,
RP11-628J14.1, SGO1, CPEB1, MTMR9LP, RP5-877J2.1, LIN37, SLC25A48, YIPF4, MTHFD2P1, ING1, C20orf144, SAPCD2P2, AC003002.6, SACK1A, ADRB1, CPT2, OR2M3, RP11-344N17.6, RP11-399E6.2, CDK19, SPPL2B, SRGAP2B, BPNT1, EMC3-AS1, RHNO1,
ELOBP4, USF1, SUZ12P1, SKA2P1, RP11-1223D19.2, FGF18, ALG14, SCUBE1, RP11-65J3.6, PRKACG, GGA1, WDR74, RP11-354K4.1, HMOX2, REXO1L11P, OR2T2, ZAR1L, RP1-34B20.21, RPSAP10, H2AC19, MAPKBP1, ILKAP, CTD-3020H12.3, RIMBP3, GPR35,
RP11-849F2.10, SLC31A1P1, SGSM2, DDX39B, GPATCH2, RP11-629P16.1, PPIL6, RP11-350G24.2, RPSAP57, GOLGA8UP, ANKRD54, DUSP21, RACK1, RP13-198D9.4, CDKL1, BLCAP, AP5M1, BCRP7, SLC16A10, RP11-473P24.2, ARIH1, H2BC12L, HEMK1, ODAPH, FAM197Y4
